# positive regulation of dendrite morphogenesis (GO:0050775)

Organism: Rattus norvegicus
Source: miEAA, GO Annotations indirect mature

microRNAs (2):
- rno-miR-34a-5p
- rno-miR-93-5p
